Organism: Homo sapiens
Source: Harmonizome
Gene-phenotype associations extracted from published GWAS by automated text-mining

## Tay-Sachs Disease
OMIM mapping confirmed by DO. [SN]. (Human Disease Ontology, DOID_3320)
Genes: HEXA, HEXB

## Miosis
Abnormal (non-physiological) constriction of the pupil. (Human Phenotype Ontology, HP_0000616)
Genes: ABCB1, CYP2D6, CYP3A5, SLC22A1

## Alkalosis
Depletion of acid or accumulation base in the body fluids. (Human Phenotype Ontology, HP_0001948)
Genes: SLC12A3

## Pseudotumor Cerebri
OMIM mapping confirmed by DO. [SN]. (Human Disease Ontology, DOID_11459)
Genes: F2, F5, MTHFR

## Mobility Limitation
Genes: ACE, LTBP4

## Malocclusion
Dental malocclusion refers to an abnormality of the occlusion, or alignment, of the teeth and the way the upper and lower teeth fit together, resulting in overcrowding of teeth or in abnormal bite patterns. (Human Phenotype Ontology, HP_0000689)
Genes: APOE

## Cardiomyopathy, Restrictive
Genes: DES, MYH7, TNNI3

## Hypersensitivity, Delayed
Genes: CCR5, CD209, HLA-DQB1, HLA-DRB1

## Ebstein Anomaly
A tricuspid valve disease that is a congenital heart defect in which the septal leaflet of the tricuspid valve is displaced towards the apex of the right ventricle of the heart. (Human Disease Ontology, DOID_14289)
Genes: MYH7, NKX2-5

## Paraneoplastic Syndromes, Nervous System
Genes: HLA-A, HLA-B, HLA-DQB1, HLA-DRB1

## Salivary Gland Diseases
Genes: HLA-A, HLA-B, HLA-C, HLA-DRB1

## Pericardial Effusion
A pericardium disease that is characterized by an abnormal accumulation of fluid in the pericardial cavity. (Human Disease Ontology, DOID_118)
Genes: EGFR

## Insomnia, Fatal Familial
Genes: CCK, CCKAR, CYP2A6

## Postpartum Thyroiditis
Genes: CTLA4

## Infantile Apparent Life-Threatening Event
Genes: MAOA, SLC6A3, SLC6A4

## Intracranial Hemorrhage, Hypertensive
Genes: ACE, ACT, ADD1, APOE, LPL

## Congenital Disorders of Glycosylation
Genes: ALG6

## Lead Poisoning, Nervous System
Genes: VDR

## Choroiditis
Genes: ARMS2, CFB, CFH, HTRA1, IL10, TNF

## Pallister-Hall Syndrome
OMIM mapping confirmed by DO. [SN]. (Human Disease Ontology, DOID_9248)
Genes: GLI3

## Heredodegenerative Disorders, Nervous System
Genes: LRRK2, MTHFR, MTRR

## Yin Deficiency
Genes: APOE, ERCC1, ESR1, NPHS1, NPHS2, SERPINB7

## Lymphomatoid Granulomatosis
Genes: IL7R

## Leukocyte Disorders
Genes: ANXA11

## Purine-Pyrimidine Metabolism, Inborn Errors
Genes: TPMT

## Intestinal Pseudo-Obstruction
Genes: MT-TK, MT-TL1, TYMP

## Pelvic Pain
Genes: IL10, IL6, MEFV, SOD2, TGFB1, TNF

## Yang Deficiency
Genes: APOE, ERCC1, ESR1, NPHS1, NPHS2

## Liposarcoma
A lipomatous cancer that arises in fat cells in deep soft tissue retroperitoneum. (Human Disease Ontology, DOID_3382)
Genes: KEAP1, MDM2, NFE2L2

## Motion Sickness
OMIM mapping confirmed by DO. [SN]. (Human Disease Ontology, DOID_2951)
Genes: ADRA2A


Collection: HuGE Navigator Gene-Phenotype Associations
